Gene set: GOBP_PRODUCTION_OF_MOLECULAR_MEDIATOR_OF_IMMUNE_RESPONSE
Species: Homo sapiens
Database: MSigDB 2026.2.Hs, GO biological process
Description: production of molecular mediator of immune response
Exact source: GO:0002440

Members (183):
AICDA, APOA1, APOA2, ARG1, ARID5A, B2M, BATF, BCL10, BST2, BTK, BTLA, CALHM6, CCR2, CCR6, CD160, CD22, CD226, CD244, CD40LG, CD55, CD7, CD74, CD81, CD86, CLC,
CLCF1, CLEC7A, CLNK, CR1, CTNNBL1, CUEDC2, CYREN, DDX1, DDX21, DEFB131A, DENND1B, DHX36, DNAJB9, ELANE, EPHB2, EXOSC3, EXOSC6, F2RL1, FCGR2B, FCRL3, FFAR2, FFAR3, FOXP3, FZD5, GALNT2,
GPI, HFE, HK1, HLA-A, HLA-E, HLA-F, HLA-G, HMCES, HSPD1, HTR2A, IFNA2, IFNB1, IL10, IL13, IL17A, IL17F, IL18, IL18R1, IL1B, IL1R1, IL2, IL21, IL33, IL4, IL40,
IL5, IL6, INAVA, IRAK3, IRF5, JAK3, KIR2DL4, KIT, KLK3, KLK5, KLK7, KMT5B, KMT5C, LACC1, LAPTM5, LIG4, LILRB1, LILRB4, MAD2L2, MALT1, MAP3K7, MAVS, MCM3AP, MIF, MIR302A,
MLH1, MSH2, MSH3, MSH6, MZB1, NBN, NCAPH, NFKBIZ, NHEJ1, NLRP3, NMU, NOD2, NR4A3, PARP3, PAXIP1, PCYT1A, PGC, PHB1, PHB2, PKP3, PLCG2, PMS2, POLL, POLQ, PRKCZ,
PRKDC, PTPRC, RAET1G, RBP4, REV1, RIF1, RIGI, RNF168, RNF8, RSAD2, RTN4, SAMHD1, SANBR, SASH3, SCIMP, SECTM1, SEMA7A, SHLD1, SHLD2, SHLD3, SIRT1, SLAMF1, SLC15A4, SLC7A5, SMAD7,
SMC2, SMC4, SPHK2, SPINK5, STX4, SUPT6H, TBX21, TCF3, TFRC, TGFB1, TGFB2, TGFB3, TICAM1, TLR9, TMBIM6, TNF, TNFRSF14, TNFRSF1B, TNFRSF4, TNFSF13, TNFSF4, TP53BP1, TRAF2, TRAF3IP2, TRAF6,
TRIL, TRIM6, TRPM4, WNT5A, XBP1, XCL1, XRCC4, YY1
